Phenotype: abnormal immune system cell morphology
Species: Mus musculus
Database: Mouse Genome Informatics, Mammalian Phenotype annotations of single-gene genotypes
Description: any structural anomaly of immune cells
Identifier: MP:0000716
Parent terms: is a abnormal immune system morphology
Child terms with annotated genes: abnormal leukopoiesis (600); abnormal professional antigen presenting cell morphology (708); abnormal follicular dendritic cell morphology (11); abnormal leukocyte morphology (2428); abnormal large unstained cell number (53)
Further genes annotated only to more specific terms: 2408

Genes whose perturbation gives this phenotype (41):
- Cd81 (CD81 antigen): Cd81<tm1Tmiy>/Cd81<tm1Tmiy> PMID:9250665
- H2-Ab1 (histocompatibility 2, class II antigen A, beta 1): H2-Ab1<b-tm1Doi>/H2-Ab1<b-tm1Doi> PMID:1909605
- Skil (SKI-like proto-oncogene): Skil<tm1Spw>/Skil<tm1Spw> PMID:12861029
- Asxl1 (ASXL transcriptional regulator 1): Asxl1<tm1Bc>/Asxl1<tm1Bc> PMID:19861679
- Ccl28 (C-C motif chemokine ligand 28): Ccl28<tm1Takna>/Ccl28<tm1Takna> PMID:29237777
- Cnn2 (calponin 2): Cnn2<tm1.2Jin>/Cnn2<tm1.2Jin> PMID:18617524
- Dkc1 (dyskeratosis congenita 1, dyskerin): Dkc1<tm1Ppp>/Dkc1<+> PMID:12522253
- Foxn1 (forkhead box N1): Foxn1<nu-str>/Foxn1<nu-str>
- Bhlhe40 (basic helix-loop-helix family, member e40): Bhlhe40<tm1Tan>/Bhlhe40<tm1Tan> PMID:11668339
- Il2rg (interleukin 2 receptor, gamma chain): Il2rg<tm1Sug>/Y PMID:8562967
- Irf4 (interferon regulatory factor 4): Irf4<tm1Mak>/Irf4<tm1Mak> PMID:8999800
- Ptpn6 (protein tyrosine phosphatase, non-receptor type 6): Ptpn6<me>/Ptpn6<me> PMID:1184950
- Itgb2 (integrin beta 2): Itgb2<tm2Bay>/Itgb2<tm2Bay> PMID:9653089
- Aff1 (AF4/FMR2 family, member 1): Aff1<tm1Cim>/Aff1<tm1Cim> PMID:10887138
- Rad50 (RAD50 double strand break repair protein): Rad50<tm2Jpt>/Rad50<tm2Jpt> PMID:12208847
- Klf13 (Kruppel-like transcription factor 13): Klf13<tm1Kren>/Klf13<tm1Kren> PMID:17442931
- Impdh1 (inosine monophosphate dehydrogenase 1): Impdh1<tm1Bmi>/Impdh1<tm1Bmi> PMID:12944494
- Hivep2 (human immunodeficiency virus type I enhancer binding protein 2): Hivep2<tm1Sis>/Hivep2<tm1Sis> PMID:11668343
- Abl1 (Abl proto-oncogene 1, non-receptor tyrosine kinase): Abl1<m1>/Abl1<m1> PMID:2065353; Abl1<m1>/Abl1<m1> PMID:8806812
- Smpd1 (sphingomyelin phosphodiesterase 1, acid lysosomal): Smpd1<tm1Esc>/Smpd1<+> PMID:11454988
- Pigr (polymeric immunoglobulin receptor): Pigr<tm1Rast>/Pigr<tm1Rast> PMID:12594279
- Tpp2 (tripeptidyl peptidase II): Tpp2<tm1.1Gnie>/Tpp2<tm1.1Gnie> PMID:18362329
- Lilrb4a (leukocyte immunoglobulin-like receptor, subfamily B, member 4A): Lilrb4a<tm1Eol>/Lilrb4a<tm1Eol> PMID:17761953
- Rasgrp1 (RAS guanyl releasing protein 1): Rasgrp1<tm1.1Wz>/Rasgrp1<tm1.1Wz> PMID:22719950
- Ptprc (protein tyrosine phosphatase receptor type C): Ptprc<m1Smv>/Ptprc<m1Smv> PMID:24068938
- Gata3 (GATA binding protein 3): Gata3<tm1Jml>/Gata3<tm1Jml> PMID:8945476
- Pml (promyelocytic leukemia): Pml<tm1Ppp>/Pml<tm1Ppp> PMID:9488655
- Bmf (BCL2 modifying factor): Bmf<tm1.1Ast>/Bmf<tm1.1Ast> PMID:18299399
- Bad (BCL2-associated agonist of cell death): Bad<tm1Sjk>/Bad<tm1Sjk> PMID:12876200
- Lig4 (ligase IV, DNA, ATP-dependent): Lig4<tm2.1Fwa>/Lig4<tm2.1Fwa> PMID:20133615
- Pirb (paired Ig-like receptor B): Pirb<tm1Ttk>/Pirb<tm1Ttk> PMID:12021780
- Cd79a (CD79A antigen (immunoglobulin-associated alpha)): Cd79a<tm1.1(BAP31N-EGFP)Pld>/Cd79a<tm1.1(BAP31N-EGFP)Pld> PMID:11857807
- Rag2 (recombination activating gene 2): Rag2<tm1Mao>/Rag2<tm1Mao> PMID:12531919; Rag2<tm1Avla>/Rag2<tm1Avla> PMID:17476358
- Cxcr4 (C-X-C motif chemokine receptor 4): Cxcr4<tm1.1Bala>/Cxcr4<+> PMID:22438253
- Clec4g (C-type lectin domain family 4, member g): Clec4g<tm1.1Fhe>/Clec4g<tm1.1Fhe> PMID:19632227
- Gcnt1 (glucosaminyl (N-acetyl) transferase 1, core 2): Gcnt1<tm1Jxm>/Gcnt1<tm1Jxm> PMID:9881978
- Lbr (lamin B receptor): Lbr<ic-2J>/Lbr<ic-2J> PMID:12490533; Lbr<ic-3J>/Lbr<ic-3J> PMID:12490533
- Mir34a (microRNA 34a): Mir34a<tm1.2Arte>/Mir34a<tm1.2Arte> PMID:25348795
- Flt3l (FMS-like tyrosine kinase 3 ligand): Flt3l<tm1Imx>/Flt3l<tm1Imx> PMID:10828034
- Atm (ataxia telangiectasia mutated): Atm<tm1Mfl>/Atm<tm1Mfl> PMID:11389091
- Pstpip1 (proline-serine-threonine phosphatase-interacting protein 1): Pstpip1<tm1Spg>/Pstpip1<tm1Spg>
